Gene set: Dabrafenib
Species: Homo sapiens
Database: Harmonizome dataset LINCS KinomeScan Kinase Inhibitor Targets
Description: An organofluorine compound and antineoplastic agent, used as its mesylate salt in treatment of metastatic melanoma. (Chemical Entities of Biological Interest Ontology, CHEBI_75045)
Set type: small molecule
Association: kinase-small molecule associations by percent inhibition of kinase by small molecule
Measurement: chemical bioactivity

Genes (68):
- PIK3C2B (phosphatidylinositol-4-phosphate 3-kinase catalytic subunit type 2 beta)
- CSK (C-terminal Src kinase)
- BMPR1B (bone morphogenetic protein receptor type 1B)
- CDK3 (cyclin dependent kinase 3)
- CDKL5 (cyclin dependent kinase like 5)
- MKNK2 (MAPK interacting serine/threonine kinase 2)
- ERBB3 (erb-b2 receptor tyrosine kinase 3)
- NEK6 (NIMA related kinase 6)
- STK36 (serine/threonine kinase 36)
- CDK2 (cyclin dependent kinase 2)
- ULK3 (unc-51 like kinase 3)
- LIMK1 (LIM domain kinase 1)
- SIK1 (salt inducible kinase 1)
- PI4KB (phosphatidylinositol 4-kinase beta)
- CDKL2 (cyclin dependent kinase like 2)
- CIT (citron rho-interacting serine/threonine kinase)
- EPHB6 (EPH receptor B6)
- MAP3K20 (mitogen-activated protein kinase kinase kinase 20)
- HIPK1 (homeodomain interacting protein kinase 1)
- PTK6 (protein tyrosine kinase 6)
- TNK1 (tyrosine kinase non receptor 1)
- HIPK3 (homeodomain interacting protein kinase 3)
- ULK2 (unc-51 like autophagy activating kinase 2)
- CAMK1D (calcium/calmodulin dependent protein kinase ID)
- NEK7 (NIMA related kinase 7)
- GAK (cyclin G associated kinase)
- DCLK2 (doublecortin like kinase 2)
- LCK (LCK proto-oncogene, Src family tyrosine kinase)
- DCLK3 (doublecortin like kinase 3)
- CSF1R (colony stimulating factor 1 receptor)
- TEK (TEK receptor tyrosine kinase)
- HIPK2 (homeodomain interacting protein kinase 2)
- CDK15 (cyclin dependent kinase 15)
- RIPK2 (receptor interacting serine/threonine kinase 2)
- HCK (HCK proto-oncogene, Src family tyrosine kinase)
- CDK5 (cyclin dependent kinase 5)
- PAK3 (p21 (RAC1) activated kinase 3)
- BLK (BLK proto-oncogene, Src family tyrosine kinase)
- CDK8 (cyclin dependent kinase 8)
- NEK9 (NIMA related kinase 9)
- DCLK1 (doublecortin like kinase 1)
- CDK7 (cyclin dependent kinase 7)
- DDR1 (discoidin domain receptor tyrosine kinase 1)
- TGFBR2 (transforming growth factor beta receptor 2)
- SRC (SRC proto-oncogene, non-receptor tyrosine kinase)
- CDK14 (cyclin dependent kinase 14)
- FRK (fyn related Src family tyrosine kinase)
- ITK (IL2 inducible T cell kinase)
- HIPK4 (homeodomain interacting protein kinase 4)
- BRSK2 (BR serine/threonine kinase 2)
- STK16 (serine/threonine kinase 16)
- PAK5 (p21 (RAC1) activated kinase 5)
- EPHA3 (EPH receptor A3)
- AURKB (aurora kinase B)
- LYN (LYN proto-oncogene, Src family tyrosine kinase)
- NEK2 (NIMA related kinase 2)
- BMPR2 (bone morphogenetic protein receptor type 2)
- BRSK1 (BR serine/threonine kinase 1)
- ACVR1 (activin A receptor type 1)
- CAMK1 (calcium/calmodulin dependent protein kinase I)
- ABL2 (ABL proto-oncogene 2, non-receptor tyrosine kinase)
- MAP3K10 (mitogen-activated protein kinase kinase kinase 10)
- TAOK2 (TAO kinase 2)
- AXL (AXL receptor tyrosine kinase)
- FYN (FYN proto-oncogene, Src family tyrosine kinase)
- TNIK (TRAF2 and NCK interacting kinase)
- ULK1 (unc-51 like autophagy activating kinase 1)
- STK25 (serine/threonine kinase 25)
